FAM122A
Homo sapiens, miEAA, NPInter mature

microRNAs (14):
hsa-miR-124-3p, hsa-miR-1260b, hsa-miR-1912-3p, hsa-miR-2116-3p, hsa-miR-22-3p, hsa-miR-26b-3p, hsa-miR-299-3p, hsa-miR-302a-3p, hsa-miR-375-3p, hsa-miR-4273, hsa-miR-548n, hsa-miR-548t-5p, hsa-miR-561-3p, hsa-miR-607
